Macrophage, Carotid artery
Mus musculus, CellMarker 2.0

Cell Ontology: CL:0000235
Papers: Endothelial Reprogramming by Disturbed Flow Revealed by Single-Cell RNA and Chromatin Accessibility Study. Cell reports 2020 (PMID 33326796)
Tissue: Carotid artery
Condition: normal

Marker genes (4):
- C1qc (complement component 1, q subcomponent, C chain): experiment (PMID 33326796)
- C1qa (complement component 1, q subcomponent, alpha polypeptide): experiment (PMID 33326796)
- C5ar1 (complement component 5a receptor 1): experiment (PMID 33326796)
- C1qb (complement component 1, q subcomponent, beta polypeptide): experiment (PMID 33326796)
